Disease: autosomal recessive intellectual developmental disorder 68
Species: Drosophila melanogaster
Database: Alliance of Genome Resources disease annotations
Description: An autosomal recessive intellectual developmental disorder that has material basis in homozygous mutation in the TRMT1 gene on chromosome 19p13.
Identifier: DOID:0081229
Synonyms: mental retardation, autosomal recessive 68; MRT68; TRMT1-related condition
Parent terms: is a autosomal recessive intellectual developmental disorder
Evidence codes: IEA electronic annotation

Associated genes (1):
- Trm1 (tRNA methyltransferase 1): implicated via orthology, IEA based on TRMT1 (Hsa)
